Organism: Homo sapiens
Source: Harmonizome dataset CTD Gene-Chemical Interactions
Set type: chemical
Association: gene-chemical associations by manual literature curation
Measurement: association by literature curation

Genes (13):
- MAPK8 (mitogen-activated protein kinase 8)
- HSPA5 (heat shock protein family A (Hsp70) member 5)
- CASP8 (caspase 8)
- CAT (catalase)
- CASP9 (caspase 9)
- EIF2S1 (eukaryotic translation initiation factor 2 subunit alpha)
- CASP3 (caspase 3)
- CYP2B6 (cytochrome P450 family 2 subfamily B member 6)
- SLC6A3 (solute carrier family 6 member 3)
- MAPK14 (mitogen-activated protein kinase 14)
- FOS (Fos proto-oncogene, AP-1 transcription factor subunit)
- SLC22A2 (solute carrier family 22 member 2)
- DBH (dopamine beta-hydroxylase)

Gene list: Bupropion
A propanone that is propan-1-one substituted by a tert-butylamino group at position 2 and a 3-chlorophenyl group at position 1. (Chemical Entities of Biological Interest Ontology, CHEBI_3219)
Link: http://ctdbase.org/detail.go?type=chem&acc=D016642
